Organism: Homo sapiens
Source: Harmonizome dataset GO Biological Process Annotations 2023
Set type: biological process
Association: gene-biological process associations from curated gene annotations
Measurement: association by literature curation

Genes (7):
- MYDGF (myeloid derived growth factor)
- HLA-DRA (major histocompatibility complex, class II, DR alpha)
- HLA-DRB1 (major histocompatibility complex, class II, DR beta 1)
- BATF (basic leucine zipper ATF-like transcription factor)
- IRF4 (interferon regulatory factor 4)
- JUNB (JunB proto-oncogene, AP-1 transcription factor subunit)
- RC3H1 (ring finger and CCCH-type domains 1)

Set: regulation of T-helper cell differentiation
Any process that modulates the frequency, rate or extent of T-helper cell differentiation. (Gene Ontology, GO_0045622)
Link: http://amigo.geneontology.org/amigo/term/GO_0045622
